Organism: Homo sapiens
Source: Rat Genome Database disease ontology annotations
Evidence codes: EXP inferred from experiment; IAGP association of genotype and phenotype; IDA direct assay; IEP expression pattern; ISO sequence orthology; ISS sequence or structural similarity

Genes annotated directly (18):
- SERPINF1 (serpin family F member 1): IEP PMID:21275514
- F2 (coagulation factor II, thrombin): IDA PMID:22800650
- AQP4 (aquaporin 4): ISO PMID:21487926
- NRP1 (neuropilin 1): ISS from MouseDO
- IL1B (interleukin 1 beta): ISO PMID:21487926
- MMP2 (matrix metallopeptidase 2): IAGP PMID:23791966
- F5 (coagulation factor V): EXP from CTD PMID:12022286; IAGP PMID:10511031 | onset, IAGP PMID:16113792
- SERPINE1 (serpin family E member 1): susceptibility, IAGP PMID:16244763; IEP PMID:15213845
- MTHFR (methylenetetrahydrofolate reductase): susceptibility, IAGP PMID:10485556
- PON1 (paraoxonase 1): IEP PMID:18084236 | susceptibility, IAGP PMID:23441121
- ITGA2 (integrin subunit alpha 2): EXP from CTD PMID:12928694 | susceptibility, IAGP PMID:12928694
- KCNJ10 (potassium inwardly rectifying channel subfamily J member 10): ISO PMID:21487926
- AQP1 (aquaporin 1 (Colton blood group)): ISO PMID:21487926
- FGF2 (fibroblast growth factor 2): ISO PMID:10342378
- IL6 (interleukin 6): ISO PMID:21487926
- VEGFA (vascular endothelial growth factor A): EXP from CTD PMID:16680105; ISO PMID:21487926
- CRP (C-reactive protein): IEP PMID:6720266
- VEGFB (vascular endothelial growth factor B): ISO PMID:21487926

Shown not to apply (3):
- F2 : no association, IAGP PMID:14994919
- F5 : no association, IAGP PMID:10634550
- MTHFR : no association, IAGP PMID:23289804; IAGP PMID:24250697

Further genes annotated to more specific terms (1):
PROC

Disease: retinal vein occlusion
Blockage of the RETINAL VEIN. Those at high risk for this condition include patients with HYPERTENSION; DIABETES MELLITUS; ATHEROSCLEROSIS; and other CARDIOVASCULAR DISEASES.
Identifier: DOID:1727
Synonyms: occlusion of retinal vein; retinal vein occlusions; retinal vein thrombosis; RVO; thrombosis of retinal vein
Parent terms: is a retinal vascular occlusion; is a Venous Thrombosis
Child terms with annotated genes: venous tributary occlusion of retina (1); central retinal vein occlusion (2)
